Organism: Homo sapiens
Source: Human Phenotype Ontology gene annotations

Genes with this phenotype in their diseases (1):
- KIF5A (kinesin family member 5A): Autosomal dominant spastic paraplegia type 10 (ORPHA:100991, frequent)

Further genes annotated to more specific terms (11):
- ARL6IP1 (ARL6 interacting reticulophagy regulator 1)
- ATP6AP2 (ATPase H+ transporting accessory protein 2)
- FARS2 (phenylalanyl-tRNA synthetase 2, mitochondrial)
- AMPD2 (adenosine monophosphate deaminase 2)
- KIF1A (kinesin family member 1A)
- RTN2 (reticulon 2)
- FBXO7 (F-box protein 7)
- RETREG1 (reticulophagy regulator 1)
- ERCC6 (ERCC excision repair 6, chromatin remodeling factor)
- SLC39A14 (solute carrier family 39 member 14)
- SHMT2 (serine hydroxymethyltransferase 2)

Phenotype: Spastic paraparetic gait
A type of spastic gait in which the legs are usually slightly bent at the hip and in an adducted position. The knees are extended or slightly bent and the feet are in a plantar flexion position. This posture requires circumduction of the legs during walking. The gait may appear stiff (spastic gait disorder) or stiff as well as insecure (spastic ataxic gait disorder). In spastic paraparetic gait, each leg appears to be dragged forward. If the muscle tone in the adductors is marked, the resulting gait disorder is referred to as scissor gait.
Identifier: HP:0031958
Parent terms: is a Spastic gait
Child terms with annotated genes: Scissor gait (11)
